ABprapppap
Caenorhabditis elegans, WormBase anatomy annotations

embryonic cell

Identifier: WBbt:0006144
Parent terms: is a embryonic cell

Genes expressed here (5):
- ten-1 (EGF-like domain-containing protein;Teneurin-1;Tox-GHH domain-containing protein): WBPaper00025239
- elt-6 (Transcription factor elt-6): WBPaper00004833
- egl-18 (Putative transcription factor egl-18): WBPaper00004833
- hcp-3 (Histone H3-like centromeric protein hcp-3): uncertain, WBPaper00005281
- hlh-14 (Helix-loop-helix protein 14): WBPaper00006354
